microRNA set: ANXA8L1
Species: Homo sapiens
Database: miEAA, miRTarBase mature

microRNAs (2):
- hsa-let-7b-5p
- hsa-miR-26b-5p
